Pathway: gamma-Glutamyltranspeptidase Deficiency
Species: Rattus norvegicus
Database: SMPDB, Enrichment Map gene sets
Identifier: SMP0000501
Note: members projected from human orthologs

Genes (11):
Anpep Casp7 Gclc Gclm Ggct Ggt6 Gpx1 Gsr Gss Gsto2 Oplah
